Belvarafenib
Homo sapiens, Probes & Drugs

Targets (6):
- RAF1 (Raf-1 proto-oncogene, serine/threonine kinase): inhibitor; biochemical pActivity 8.3
- CSF1R (colony stimulating factor 1 receptor): biochemical pActivity 8.0
- DDR2 (discoidin domain receptor tyrosine kinase 2): biochemical pActivity 7.36
- ARAF (A-Raf proto-oncogene, serine/threonine kinase): biochemical pActivity 6.82
- DDR1 (discoidin domain receptor tyrosine kinase 1): biochemical pActivity 7.64
- BRAF (B-Raf proto-oncogene, serine/threonine kinase): inhibitor; biochemical pActivity 7.7
